cellular response to glucose starvation
Saccharomyces cerevisiae S288C, Gene Ontology annotations

Any process that results in a change in state or activity of a cell (in terms of movement, secretion, enzyme production, gene expression, etc.) as a result of deprivation of glucose.

Identifier: GO:0042149
Parent terms: is a cellular response to starvation
Aspect: biological process
Evidence codes: IBA biological aspect of ancestor; IDA direct assay; IEA electronic annotation; IGI genetic interaction; IMP mutant phenotype

Genes annotated directly (33):
- AMS1 (alpha-mannosidase): involved in, IMP PMID:26947009
- BCY1 (cAMP-dependent protein kinase regulatory subunit BCY1): involved in, IMP PMID:21925385; IMP PMID:26947009
- BFR1 (Bfr1p): involved in, IMP PMID:24424022
- DHH1 (DExD/H-box ATP-dependent RNA helicase DHH1): involved in, IGI with PAT1 PMID:18981231; IMP PMID:18981231
- EDC3 (Edc3p): involved in, IGI with PAT1 PMID:18981231; IGI with LSM4 PMID:18981231; IMP PMID:18981231
- ELM1 (serine/threonine protein kinase ELM1): involved in, IMP PMID:15340085; IBA
- ENA1 (Na(+)/Li(+)-exporting P-type ATPase ENA1): involved in, IMP PMID:9383192
- LSM4 (U6 snRNA complex subunit LSM4): involved in, IGI with EDC3 PMID:18981231; IMP PMID:18981231
- MSN2 (stress-responsive transcriptional activator MSN2): involved in, IGI with MSN4 PMID:26947009; IGI with MSN4 PMID:8641288
- MSN4 (stress-responsive transcriptional activator MSN4): involved in, IGI with MSN2 PMID:26947009; IGI with MSN2 PMID:8641288
- MTL1 (Mtl1p): involved in, IGI with TOR1 PMID:20388713; IGI with RAS2 PMID:20388713; IMP PMID:20388713; IBA
- PAT1 (deadenylation-dependent mRNA-decapping factor PAT1): involved in, IGI with EDC3 PMID:18981231; IGI with DHH1 PMID:18981231; IMP PMID:18981231
- PBP1 (Pbp1p): involved in, IMP PMID:18981231
- PUB1 (Pub1p): involved in, IMP PMID:18981231
- PUF3 (mRNA-binding protein PUF3): involved in, IMP PMID:26051939
- RAS2 (Ras family GTPase RAS2): involved in, IMP PMID:21925385
- REG1 (protein phosphatase regulator REG1): involved in, IMP PMID:19723765; IBA
- RIM4 (Rim4p): involved in, IDA PMID:37921330; IMP PMID:37921330
- SAK1 (serine/threonine protein kinase SAK1): involved in, IMP PMID:15340085; IBA; IEA
- SDS23 (Sds23p): involved in, IEA; IBA
- SDS24 (Sds24p): involved in, IEA; IBA
- SIP2 (Sip2p): involved in, IMP PMID:10921902
- SIP5 (Sip5p): involved in, IMP PMID:10628972
- SNF1 (AMP-activated serine/threonine-protein kinase catalytic subunit SNF1): involved in, IDA PMID:11486005; IDA PMID:26198097; IDA PMID:7913470
- SNF4 (AMP-activated serine/threonine-protein kinase regulatory subunit SNF4): involved in, IBA
- SSB2 (Hsp70 family ATPase SSB2): involved in, IGI with SSB1 PMID:19723765
- TIF4631 (translation initiation factor eIF4G): involved in, IMP PMID:18981231; IEA
- TIF4632 (translation initiation factor eIF4G): involved in, IMP PMID:18981231; IEA
- TOS3 (serine/threonine protein kinase TOS3): involved in, IMP PMID:15340085; IEA
- XBP1 (Xbp1p): involved in, IMP PMID:9343412
- YGR130C (uncharacterized protein): involved in, IMP PMID:33443082
- YKR075C (uncharacterized protein): involved in, IBA
- YOR062C (uncharacterized protein): involved in, IBA
